Organism: Rattus norvegicus
Source: Gene Ontology annotations
Aspect: biological process
Evidence codes: IDA direct assay; IEA electronic annotation; IMP mutant phenotype; ISO sequence orthology; TAS traceable author statement

Genes annotated directly (16):
- Adipoq (adiponectin, C1Q and collagen domain containing): involved in, ISO
- Adnp (activity-dependent neuroprotector homeobox): involved in, IMP PMID:15963648
- Bche (butyrylcholinesterase): involved in, IDA PMID:16275899
- Drd1 (dopamine receptor D1): involved in, IDA PMID:17314300
- Drd2 (dopamine receptor D2): involved in, IDA PMID:17314300; IEA
- Drd4 (dopamine receptor D4): involved in, IDA PMID:17314300
- Gabbr1 (gamma-aminobutyric acid type B receptor subunit 1): involved in, IDA PMID:12604336
- Gnai1 (G protein subunit alpha i1): involved in, IMP PMID:11923410
- Gnai2 (G protein subunit alpha i2): involved in, IDA PMID:11923410
- Grm4 (glutamate metabotropic receptor 4): involved in, TAS PMID:16178733
- Il1b (interleukin 1 beta): involved in, ISO
- Npy2r (neuropeptide Y receptor Y2): involved in, IDA PMID:15295007
- Pcdh17 (protocadherin 17): acts upstream of or within, ISO
- Rapgef4 (Rap guanine nucleotide exchange factor 4): involved in, IDA PMID:19734897
- Tnr (tenascin R): acts upstream of or within, ISO
- Tprg1l (tumor protein p63 regulated 1-like): acts upstream of or within, ISO

Further genes annotated to more specific terms (48):
- Shank3 (SH3 and multiple ankyrin repeat domains 3)
- Htr2a (5-hydroxytryptamine receptor 2A)
- Grm2 (glutamate metabotropic receptor 2)
- Gria1 (glutamate ionotropic receptor AMPA type subunit 1)
- Adora1 (adenosine A1 receptor)
- Kcnq4 (potassium voltage-gated channel subfamily Q member 4)
- Shank2 (SH3 and multiple ankyrin repeat domains 2)
- Npy5r (neuropeptide Y receptor Y5)
- Grik2 (glutamate ionotropic receptor kainate type subunit 2)
- Drd5 (dopamine receptor D5)
- Stxbp1 (syntaxin binding protein 1)
- Ptgs2 (prostaglandin-endoperoxide synthase 2)
- Grik1 (glutamate ionotropic receptor kainate type subunit 1)
- Mgll (monoglyceride lipase)
- Slc24a2 (solute carrier family 24 member 2)
- Pla2g6 (phospholipase A2 group VI)
- Htr1b (5-hydroxytryptamine receptor 1B)
- Myo5a (myosin VA)
- Htr6 (5-hydroxytryptamine receptor 6)
- Gabrb3 (gamma-aminobutyric acid type A receptor subunit beta 3)
- Srf (serum response factor)
- Cntnap2 (contactin associated protein 2)
- Ptk2b (protein tyrosine kinase 2 beta)
- Grid2ip (Grid2 interacting protein)
- Vps13a (vacuolar protein sorting 13 homolog A)
- Cd38 (CD38 molecule)
- Atad1 (ATPase family, AAA domain containing 1)
- Colq (collagen like tail subunit of asymmetric acetylcholinesterase)
- Prrt1 (proline-rich transmembrane protein 1)
- Mdga2 (MAM domain containing glycosylphosphatidylinositol anchor 2)
- Mdga1 (MAM domain containing glycosylphosphatidylinositol anchor 1)
- Arf1 (ARF GTPase 1)
- Plk2 (polo-like kinase 2)
- Slc6a4 (solute carrier family 6 member 4)
- Slc6a1 (solute carrier family 6 member 1)
- Pten (phosphatase and tensin homolog)
- Cnr2 (cannabinoid receptor 2)
- Drd3 (dopamine receptor D3)
- Slc24a1 (solute carrier family 24 member 1)
- Abhd6 (abhydrolase domain containing 6, acylglycerol lipase)
- Pick1 (protein interacting with PRKCA 1)
- Bdnf (brain-derived neurotrophic factor)
- Grik3 (glutamate ionotropic receptor kainate type subunit 3)
- Prkn (parkin RBR E3 ubiquitin protein ligase)
- Sorcs2 (sortilin-related VPS10 domain containing receptor 2)
- Grip1 (glutamate receptor interacting protein 1)
- Hspg2 (heparan sulfate proteoglycan 2)
- Pmch (pro-melanin-concentrating hormone)

GO term: negative regulation of synaptic transmission
Any process that stops, prevents, or reduces the frequency, rate or extent of synaptic transmission, the process of communication from a neuron to a target (neuron, muscle, or secretory cell) across a synapse.
Identifier: GO:0050805
Synonyms: down regulation of synaptic transmission; down-regulation of synaptic transmission; downregulation of synaptic transmission
Parent terms: is a negative regulation of cell communication; is a negative regulation of signaling; is a modulation of chemical synaptic transmission
Regulates: negatively regulates chemical synaptic transmission
Child terms with annotated genes: negative regulation of synaptic transmission, cholinergic (3); negative regulation of synaptic transmission, dopaminergic (4); negative regulation of synaptic transmission, GABAergic (12); negative regulation of synaptic transmission, glutamatergic (14); long-term synaptic depression (23)
